Phenotype: decreased Schwann cell precursor number
Species: Mus musculus
Database: Mouse Genome Informatics, Mammalian Phenotype annotations of single-gene genotypes
Description: fewer numbers than normal of the progenitors of cells that sheath the axons of the peripheral nervous system
Identifier: MP:0004075
Synonyms: reduced Schwann cell precursor number
Parent terms: is a abnormal Schwann cell precursor morphology
Child terms with annotated genes: absent Schwann cell precursors (1)

Genes whose perturbation gives this phenotype (2):
- Erbb2 (erb-b2 receptor tyrosine kinase 2): Erbb2<tm1Cbm>/Erbb2<tm1Cbm> PMID:9637684
- Nrg1 (neuregulin 1): Nrg1<tm1Cbm>/Nrg1<tm1Cbm> PMID:7477375; Nrg1<tm2Cbm>/Nrg1<tm2Cbm> PMID:7477375

Further genes annotated to more specific terms (1):
Erbb3
